GO term: sugar transmembrane transporter activity
Species: Danio rerio
Database: Gene Ontology annotations
Description: Enables the transfer of a sugar from one side of a membrane to the other. A sugar is any member of a class of sweet, water-soluble, crystallizable carbohydrates, which are the monosaccharides and smaller oligosaccharides.
Identifier: GO:0051119
Parent terms: is a carbohydrate transmembrane transporter activity
Child terms with annotated genes: monosaccharide transmembrane transporter activity (21)
Aspect: molecular function
Evidence codes: IBA biological aspect of ancestor; IEA electronic annotation; ISS sequence or structural similarity

Genes annotated directly (1):
- slc50a1 (solute carrier family 50 member 1): enables, IEA; ISS; IBA

Further genes annotated to more specific terms (21):
fdft1, slc23a1, slc23a2, slc2a10, slc2a11a, slc2a11b, slc2a12, slc2a13b, slc2a15a, slc2a1b, slc2a1c, slc2a3a, slc2a3b, slc2a5, slc2a6, slc2a9l1, slc2a9l2, slc45a1, slc5a10, slc5a9, slc60a2b
